Set: increased cellular sensitivity to oxidative stress
Species: Mus musculus (genes given as human orthologs)
Database: Harmonizome dataset MPO Gene-Phenotype Associations
Description: greater incidence of cell death or enhanced production of reactive oxygen species after exposure to a variety of stress conditions including ionizing radiation, exposure to xenobiotics, inflammation, and phagocytosis (Mammalian Phenotype Ontology, MP_0008412)
Link: http://www.informatics.jax.org/searches/Phat.cgi?id=MP:0008412
Set type: phenotype
Association: gene-phenotype associations from phenotyping studies of knockout mice
Measurement: association by various assays depending on phenotype

Genes (35):
- AHSP (alpha hemoglobin stabilizing protein)
- AIFM1 (apoptosis inducing factor mitochondria associated 1)
- APEX1 (apurinic/apyrimidinic endodeoxyribonuclease 1)
- ATMIN (ATM interactor)
- CC2D1A (coiled-coil and C2 domain containing 1A)
- CCS (copper chaperone for superoxide dismutase)
- CLP1 (cleavage factor polyribonucleotide kinase subunit 1)
- CP (ceruloplasmin)
- CRYBB2 (crystallin beta B2)
- CTH (cystathionine gamma-lyase)
- ERCC1 (ERCC excision repair 1, endonuclease non-catalytic subunit)
- GCLM (glutamate-cysteine ligase modifier subunit)
- GLRX (glutaredoxin)
- GPX1 (glutathione peroxidase 1)
- GPX7 (glutathione peroxidase 7)
- MAPKAP1 (MAPK associated protein 1)
- MIR144 (microRNA 144)
- MIR451A (microRNA 451a)
- MTFR1 (mitochondrial fission regulator 1)
- NFE2L2 (NFE2 like bZIP transcription factor 2)
- PAFAH2 (platelet activating factor acetylhydrolase 2)
- PRDX1 (peroxiredoxin 1)
- PRDX2 (peroxiredoxin 2)
- REG1B (regenerating family member 1 beta)
- RGN (regucalcin)
- RIT1 (Ras like without CAAX 1)
- SESN2 (sestrin 2)
- SIRT7 (sirtuin 7)
- SLC1A1 (solute carrier family 1 member 1)
- SLC1A3 (solute carrier family 1 member 3)
- STC2 (stanniocalcin 2)
- UNG (uracil DNA glycosylase)
- VASN (vasorin)
- WRN (WRN RecQ like helicase)
- ZFP36 (ZFP36 zinc finger CCCH-type)
